# PMC2984500__F2

Organism: Homo sapiens
Source: Harmonizome dataset PFOCR Pathway Figure Associations 2024
Set type: pathway
Association: protein-pathway associations extracted from figures in published literature
Measurement: association by literature curation

Selection of miRNA implicated in the TLR4 signalling pathway (Pathway Figure Optical Character Recognition, )

Genes (10):
IRAK1, IRAK4, MAL, MYD88, SOCS1, TIRAP, TLR4, TOLLIP, TOM1, TRAF6

Study: PMC2984500
Link: https://pfocr.wikipathways.org/figures/PMC2984500__F2.html
